GO term: extraction of mislocalized protein from mitochondrial outer membrane
Species: Saccharomyces cerevisiae S288C
Database: Gene Ontology annotations
Description: The removal of a mislocalized protein from the mitochondrial outer membrane.
Identifier: GO:0140570
Synonyms: extraction of mislocalized protein from outer mitochondrion membrane
Parent terms: is a extraction of mislocalized protein from membrane
Aspect: biological process
Evidence codes: IBA biological aspect of ancestor; IDA direct assay; IMP mutant phenotype

Genes annotated directly (1):
- MSP1 (protein-degrading AAA family ATPase MSP1): involved in, IDA PMID:24821790; IMP PMID:24821790; IDA PMID:24843043; IMP PMID:24843043; 2 more
